Organism: Rattus norvegicus
Source: Rat Genome Database disease ontology annotations
Evidence codes: ISO sequence orthology

Genes annotated directly (1):
- Dym (dymeclin): ISO from OMIM; ISO from ClinVar PMID:12491225

Disease: Smith-McCort dysplasia 1
A Smith-McCort dysplasia that is characterized by short limbs and a short trunk with a barrel-shaped chest and has material basis in homozygous or compound heterozygous mutation in the DYM gene (607461) on chromosome 18q21.
Identifier: DOID:0081270
Synonyms: SMC1
Parent terms: is a Smith-McCort dysplasia
